ADAMTS1 (Homo sapiens): relations recorded in curated interaction databases

ADAMTS1 interacts with A2M (BioGRID/HPRD) [PMID 10373500]; ABT1 (BioGRID) [PMID 33961781]; ACAN (HPRD) [PMID 12054629]; ADAM32 (IntAct/BioGRID) [PMID 28514442, 33961781]; ADAMTS7 (BioGRID) [PMID 33961781]; ARMC8 (BioGRID) [PMID 33961781]; B3GLCT (BioGRID) [PMID 33961781]; BAP1 (BioGRID) [PMID 35446349]; BMP1 (BioGRID) [PMID 33961781]; BRD2 (BioGRID) [PMID 31753913]; C1QTNF7 (BioGRID) [PMID 33961781]; CCL3 (BioGRID) [PMID 33961781]; CCL3L1 (BioGRID) [PMID 33961781]; CCL3L3 (BioGRID) [PMID 33961781]; CCN1 (BioGRID) [PMID 33961781]; CELA3B (BioGRID) [PMID 33961781]; CEP250 (BioGRID) [PMID 23443559]; CER1 (BioGRID) [PMID 26186194]; CFTR (IntAct) [PMID 35156780]; CHD8 (BioGRID) [PMID 33961781]; CHD9 (BioGRID) [PMID 33961781]; CTSL (BioGRID) [PMID 34709727]; CUL3 (BioGRID) [PMID 35563538]; DCAF6 (BioGRID) [PMID 33961781]; DDRGK1 (BioGRID) [PMID 32807901].
ADAMTS1 interacts with DKK3 (IntAct/BioGRID) [PMID 28514442, 33961781]; DLG1 (BioGRID) [PMID 33961781]; DYRK1A (IntAct) [PMID 35914814]; EGFR (BioGRID) [PMID 35384245]; ERBIN (BioGRID) [PMID 33961781]; ERP44 (BioGRID) [PMID 33961781]; ESF1 (BioGRID) [PMID 33961781]; FBXO11 (BioGRID) [PMID 33961781]; FURIN (HPRD) [PMID 10373500]; GID4 (BioGRID) [PMID 33961781]; GID8 (BioGRID) [PMID 33961781]; HPN (BioGRID) [PMID 33961781]; HPX (BioGRID) [PMID 26186194]; HSPA5 (BioGRID) [PMID 33961781]; IFITM1 (BioGRID) [PMID 34709727]; IFITM3 (BioGRID) [PMID 34709727]; IFNA21 (IntAct/BioGRID) [PMID 28514442]; IFNA5 (BioGRID) [PMID 26186194]; IFNA8 (BioGRID) [PMID 26186194]; IGF1R (IntAct/BioGRID) [PMID 35384245]; IGFBP1 (IntAct/BioGRID) [PMID 28514442, 33961781]; INSR (IntAct/BioGRID) [PMID 35384245]; KLK2 (BioGRID) [PMID 26186194]; KRT40 (IntAct/BioGRID) [PMID 32296183]; KRTAP10-8 (IntAct/BioGRID) [PMID 32296183].
ADAMTS1 interacts with LIN7C (BioGRID) [PMID 33961781]; LMBR1L (BioGRID) [PMID 31073040]; LRP4 (BioGRID) [PMID 33961781]; MAEA (BioGRID) [PMID 33961781]; MISP (BioGRID) [PMID 33961781]; MKLN1 (BioGRID) [PMID 33961781]; MPP7 (BioGRID) [PMID 33961781]; NAPSA (BioGRID) [PMID 26186194]; NOTCH2 (BioGRID) [PMID 33961781]; NPC2 (BioGRID) [PMID 33961781]; NTRK3 (IntAct/BioGRID) [PMID 35384245]; PDGFRA (BioGRID) [PMID 33961781]; PLA2G10 (IntAct/BioGRID) [PMID 28514442]; PLA2G12B (BioGRID) [PMID 26186194]; PRG2 (IntAct/BioGRID) [PMID 26186194, 28514442, 33961781]; PRSS50 (IntAct/BioGRID) [PMID 26186194, 28514442, 33961781]; PSMD9 (IntAct) [PMID 32814053]; PSMF1 (BioGRID) [PMID 33961781]; PYHIN1 (BioGRID) [PMID 28077445]; RANBP10 (BioGRID) [PMID 33961781]; RANBP9 (BioGRID) [PMID 33961781]; RMND5A (BioGRID) [PMID 33961781]; RMND5B (BioGRID) [PMID 33961781]; SLCO1A2 (BioGRID) [PMID 33961781]; SNX18 (BioGRID) [PMID 33961781].
ADAMTS1 interacts with ST14 (BioGRID) [PMID 33961781]; TIGD5 (BioGRID) [PMID 33961781]; TMPRSS13 (BioGRID) [PMID 33961781]; TMPRSS2 (BioGRID) [PMID 34709727]; TUBB8 (BioGRID) [PMID 33961781]; UBA5 (BioGRID) [PMID 33961781]; USP17L24 (IntAct) [PMID 19615732]; USP17L25 (IntAct) [PMID 19615732]; USP17L26 (IntAct) [PMID 19615732]; USP17L27 (IntAct) [PMID 19615732]; USP17L28 (IntAct) [PMID 19615732]; USP17L29 (IntAct) [PMID 19615732]; USP17L30 (IntAct) [PMID 19615732]; USP17L9P (BioGRID) [PMID 19615732]; VCAN (HPRD) [PMID 11278559]; VEGFA (BIND/BioGRID/HPRD) [PMID 12716911]; VIRMA (BioGRID) [PMID 29507755]; WDR26 (BioGRID) [PMID 33961781]; YPEL5 (BioGRID) [PMID 33961781]; ZMYND19 (BioGRID) [PMID 33961781]; ZNG1A (BioGRID) [PMID 33961781].